Transcription factor: BHLHE22 (basic helix-loop-helix family member e22)
Species: Homo sapiens
Database: ChEA3 tissue library, all tissues
Content: genes co-expressed with the factor in samples of this tissue

Co-expressed genes (300):
RP11-430L17.1, ST13P10, TMEM25, ETFBKMT, RP11-229P13.27, FRS3, RAB6B, PRSS53, OR7E126P, IRF4, RP11-453E17.3, ZBTB18, LINC01347, DAB2IP, CCZ1, SEMA7A, AC141586.5, CTAGE14P, MEF2C, PIK3R6, GDF11, ANKRD33B, POLR3DP1, SATB2, TNFRSF13B,
LRCH2, MPPED1, CCL22, ANK2, ZBTB32, ADCY1, CDK5R1, PRR3, AC023283.1, CCDC88A, EBI3, SMPD1, RP11-576N17.3, ANGPTL6, FCER2, PCDHA2, RP11-274B21.2, CCSAP, CHD5, IGKV3D-15, RETREG1, GTPBP1, TNFRSF8, FNBP1, PLXNA2,
CD70, IKZF2, CELSR3, EHMT2, TMOD2, EPS15P1, AICDA, TRERF1, PLXNA4, TTBK1, IL21R, PTPRD, ARPP21, OSBPL9P4, PPP1R16B, TLN2, RBFOX1, MPRIPP1, CYS1, NDUFB5, LZIC, CAMK4, GRIN2B, GPR15, DUSP2,
CUX2, CHL1, ATP2B3, STX6, WNT10A, CLEC17A, TCF4, MN1, HMGB3P9, ITGB1BP1, GUCY1A2, NFKBIE, CD80, RP11-575G13.2, IGKV3-15, MGAT3, CLVS2, SUCLA2P3, RP3-403A15.5, KALRN, AMER2, CASP12, MKNK2, APCDD1, MBD5,
MAPT, MICU3, PPFIA2, USP48, DLGAP1, PAX5, PGBD2, R3HDM1, GCSAM, TNFSF9, CLIP2, LY75, NRXN1, CD79A, PCLO, HMX3, POU3F3, GALNT8, ZBTB38, SLAIN1, MTCL3, TFEB, TRAF3, GPR55, RFTN1,
CEP350, GRIA1, IRF5, TVP23A, ATF5, CADM3, FUT9, CD22, DCLK1, ZNF318, SNAP91, SLC44A5, FAM204BP, RSRC2, ENC1, RASGRP3, KIF21B, SEPTIN3, IER5, LRCH1, YWHAG, POU3F2, HLA-DQB1, RPH3A, SCN2B,
TTLL7, RUFY3, PTK2B, MSL2, FAM78B, PRDM2, AC104651.2, TCERG1, DHX30, CD40, ST13P19, DLG2, KIF3C, CARMIL2, FAM131B, DAB1, SWT1, ANXA6, RP11-810D13.1, DUSP5, ASB2, NEXMIF, ARHGEF7, NSG2, MAP2,
CADM2, ZNF646, PLPPR4, NRXN2, JPH4, AKT3, TNFRSF17, GRIP2, NYAP1, CLECL1, ANKS1B, SCARB2, SLC8A2, SV2B, CNR1, TRIM2, PDE6C, CLEC2L, PLS1, RP3-511B24.5, TMEM151B, GRIA2, BCL2, XXBAC-B562F10.11, CALN1,
DNAJC6, SYT4, CREG2, SLC12A5, KCNAB3, TLR7, MYO1G, KIAA0408, KIDINS220, ST13, ARPC3P2, MFSD2A, CORO2B, MYCBP2, TBC1D27P, TEKT3, RTTN, RP11-490H24.5, SCN3A, ZNF101P2, MYT1L, ST8SIA2, P2RY10, KCNC1, APC,
CBX7, CR2, RPL17P19, GSDME, DOK6, ZC3H12C, XXBAC-BPG246D15.9, NPTX1, ABCC10, TRAF1, BRSK2, SNAP25, HLA-DQA1, PAK5, CALM3, TIFA, NEK6, SMIM13, APLF, SCN2A, RP11-56B16.1, RP11-46A10.6, IGKV1D-37, CCR10, KIF1B,
MAP4K1, CBLN3, ADAM22, POU6F1, SHC3, TNFRSF13C, TENM1, GOLGA8A, RUNX3, LARP1, RP11-330H6.5, DNM1L, TAFA1, FAT3, TIAM2, ELAVL2, B3GAT1, RAP2A, HIC1, ATP2B2, CD48, ADGRL3, GADD45B, NBEA, CHM,
EPHA4, ADPRH, UBR1, SYT1, SPTBN4, DUSP4, DYNC1I1, SRRM4, NSRP1P1, SYT11, ARHGAP21, SYNPR, PRKAB2, SPACA3, RP11-367H5.8, CRACD, NMNAT2, KCNQ3, CSPP1, CH507-9B2.1, KCNQ2, SGIP1, GPRASP3, MTMR4, LL0XNC01-16G2.1
